Organism: Mus musculus
Source: Rat Genome Database disease ontology annotations
Evidence codes: IEP expression pattern; ISO sequence orthology

Genes annotated directly (6):
- Mon1a (MON1 homolog A, secretory traffciking associated): ISO from CTD PMID:17632513
- Ftl1 (ferritin light polypeptide 1): ISO from ClinVar PMID:10366790; ISO from CTD PMID:16822677
- Clu (clusterin): IEP PMID:18723004
- Cp (ceruloplasmin): ISO from CTD PMID:16988052
- Tfrc (transferrin receptor): ISO from CTD PMID:17163184
- Hmox1 (heme oxygenase 1): ISO from CTD PMID:9884342

Further genes annotated to more specific terms (83):
Il6, Gsr, Trf, Unc93b1, Snca, Dcaf17, Hfe, Scn2a, Gm25541, Pten, Cdk13, Tfr2, Fa2h, Alad, Ireb2, Sod1, Slc11a2, Pla2g6, Epas1, App, Sncg, Alas2, Pank2, Tnf, Hamp2,
Hcfc1, Entpd1, Sox5, Slc2a1, Ddx3x, Nox1, Kras, Crp, Gpx1, Atp2a2, Gnb2, Cryba1, Col17a1, Stub1, Bcs1l, Atp7a, Itga2, Wdr45, Echs1, Lrp2, Stab1, Gstm1, Reps1, Fn1, Cst3,
Slc4a1, Hjv, Eya1, Hp, Myo18a, Sncb, 1600014C10Rik, Pon1, Bmp6, C1qa, Mb, Piga, Atp13a2, Kat5, Mapt, Dock6, mt-Ts1, Slc40a1, Mpo, Gstt1, Coasy, Bmp2, Crat, B2m, Fth1,
Smc1a, Akr1d1, F7, Hamp, Gldc, Tmprss6, Stat1, Ggt1

Disease: iron metabolism disease
Disorders in the processing of iron in the body: its absorption, transport, storage, and utilization. (From Mosby's Medical, Nursing, & Allied Health Dictionary, 4th ed)
Identifier: DOID:2351
Synonyms: disorder of iron metabolism; iron disorder; iron metabolism disorder; iron metabolism disorders
Parent terms: is a mineral metabolism disease
Child terms with annotated genes: aceruloplasminemia (2); neurodegeneration with brain iron accumulation (21); iron deficiency anemia (40); Hyperferritinemia (3); L-Ferritin Deficiency (1); Iron Overload (35); Heme Oxygenase 1 Deficiency (1)
